Organism: Homo sapiens
Source: Harmonizome dataset GO Biological Process Annotations 2023
Set type: biological process
Association: gene-biological process associations from curated gene annotations
Measurement: association by literature curation

Genes (22):
ADA, ADSL, GART, HAAO, HPRT1, KYNU, MTHFD1, NADK, NADSYN1, NAMPT, NMNAT1, NMNAT2, NMNAT3, PFAS, PPAT, PRPS1, PRPS1L1, PRPS2, PRPSAP1, PRPSAP2, QPRT, SLC4A7

Set: purine nucleotide biosynthetic process
The chemical reactions and pathways resulting in the formation of a purine nucleotide, a compound consisting of nucleoside (a purine base linked to a deoxyribose or ribose sugar) esterified with a phosphate group at either the 3' or 5'-hydroxyl group of the sugar. (Gene Ontology, GO_0006164)
Link: http://amigo.geneontology.org/amigo/term/GO_0006164
